# Non-compaction cardiomyopathy

Organism: Homo sapiens
Source: DisGeNET, all sources
Class: Disease or Syndrome

Score 0.3 or more (1):
- TAFAZZIN (tafazzin, phospholipid-lysophospholipid transacylase)

Score below 0.1, mostly text-mined (8):
- MYH7 (myosin heavy chain 7)
- ACTB (actin beta)
- NKX2-5 (NK2 homeobox 5)
- NONO (non-POU domain containing octamer binding)
- TPM1 (tropomyosin 1)
- HCN4 (hyperpolarization activated cyclic nucleotide gated potassium channel 4)
- TET2 (tet methylcytosine dioxygenase 2)
- TET3 (tet methylcytosine dioxygenase 3)

UMLS: C4324548
